Gene group: Natriuretic peptides (NPP)
Species: Homo sapiens
Database: HGNC gene groups
Description: The natriuretic peptides are a family of structurally related peptides which share a common, 17-membered, internal disulfide ring. Three major subtypes (A-, B-, and C-type natriuretic peptides) exist, and each is present in various tissues in multiple N- and C-terminally extended or shortened forms. References: PMID:41369834, PMID:18407084.
Identifier: HGNC group 3645
Parent terms: subgroup of Neuropeptides

Members (3):
- NPPA (natriuretic peptide A)
- NPPB (natriuretic peptide B)
- NPPC (natriuretic peptide C)
